Negative Regulation of DNA-templated DNA Replication (GO:2000104)
Homo sapiens, Enrichr library GO Biological Process 2026

Set type: genes annotated to a Gene Ontology biological process
Resource: http://www.geneontology.org/

Genes (14):
- CAMSAP3 (calmodulin regulated spectrin associated protein family member 3)
- CDT1 (chromatin licensing and DNA replication factor 1)
- CUL2 (cullin 2)
- DYNLL1 (dynein light chain LC8-type 1)
- ELOB (elongin B)
- ELOC (elongin C)
- FBXO5 (F-box protein 5)
- GMNN (geminin DNA replication inhibitor)
- LIG3 (DNA ligase 3)
- LRR1 (leucine rich repeat protein 1)
- RBX1 (ring-box 1)
- SLFN11 (schlafen family member 11)
- TIMELESS (timeless circadian regulator)
- TIPIN (TIMELESS interacting protein)
